# DA7

Organism: Caenorhabditis elegans
Source: Alliance of Genome Resources curated wild-type expression

Ventral cord motor neurons, innervate dorsal muscles

Genes expressed here (36):
- ace-2 (Carboxylic ester hydrolase): (Nematoda Life Stage, in situ reporter) PMID:26705699
- acr-2 (Acetylcholine receptor subunit beta-type acr-2): (Nematoda Life Stage, in situ reporter) PMID:33378642
- ceh-100 (Homeobox domain-containing protein): (L4 larva Ce, expression assay) PMID:32814896
- ceh-13 (Homeobox protein ceh-13): (L4 larva Ce, in situ reporter) PMID:32814896
- ceh-18 (Homeobox protein ceh-18;POU domain protein): (L4 larva Ce, in situ reporter) PMID:32814896
- ceh-20 (Homeobox protein ceh-20): (L4 larva Ce, expression assay) PMID:32814896
- ceh-21 (Homeobox protein ceh-21): (L4 larva Ce, in situ reporter) PMID:32814896
- ceh-30 (Homeobox protein ceh-30): (L4 larva Ce, in situ reporter) PMID:32814896
- ceh-38 (Homeobox protein ceh-38;One cut domain family member): (L4 larva Ce, in situ reporter) PMID:32814896
- ceh-39 (Homeobox protein ceh-39): (L4 larva Ce, in situ reporter) PMID:32814896
- ceh-41 (Homeobox domain-containing protein): (L4 larva Ce, in situ reporter) PMID:32814896
- ceh-44 (Homeobox protein cut-like ceh-44): (L4 larva Ce, expression assay) PMID:32814896
- ceh-48 (One cut domain family member): (L4 larva Ce, in situ reporter) PMID:32814896
- ceh-58 (Homeobox domain-containing protein): (L4 larva Ce, expression assay) PMID:32814896
- ceh-74 (Homeobox domain-containing protein): (L4 larva Ce, in situ reporter) PMID:32814896
- ceh-82 (Homeobox domain-containing protein): (L4 larva Ce, in situ reporter) PMID:32814896
- ceh-88 (Homeobox domain-containing protein): (L4 larva Ce, in situ reporter) PMID:32814896
- ceh-89 (Homeodomain-only protein): (L4 larva Ce, expression assay) PMID:32814896
- cfi-1 (AT-rich interactive domain-containing protein cfi-1): (Nematoda Life Stage, in situ reporter) PMID:28677525
- cho-1 (High-affinity choline transporter 1): (Nematoda Life Stage, in situ reporter) PMID:26705699
- coq-8 (Atypical kinase coq-8, mitochondrial): (Nematoda Life Stage, in situ reporter) PMID:16412698
- crim-1 (Cysteine-rich motor neuron 1 protein;Cysteine-rich motor neuron 1 protein-like): (Nematoda Life Stage, in situ reporter) PMID:17869238
- dbl-1 (Protein dbl-1): (Nematoda Life Stage, in situ reporter) PMID:9847238
- exc-7 (RRM domain-containing protein): (newly molted young adult hermaphrodite Ce, expression assay) PMID:32550450
- lin-39 (Homeobox protein lin-39): (Nematoda Life Stage, expression assay) PMID:31902393
- lin-41 (Protein lin-41): (Nematoda Life Stage, expression assay) PMID:35622497
- mab-5 (Homeobox protein mab-5): (L4 larva Ce, in situ reporter) PMID:32814896; (Nematoda Life Stage, in situ reporter) PMID:35226663
- nmgp-1 (Neuronal Membrane GlycoProtein): (adult hermaphrodite Ce, in situ reporter) PMID:34816431
- nsy-7 (Transcription factor nsy-7): (L4 larva Ce, in situ reporter) PMID:32814896
- unc-129 (BMP-like protein unc-129): (larva Ce, in situ reporter) PMID:28677525; (adult Ce, in situ reporter) PMID:28677525; 1 more
- unc-17 (Vesicular acetylcholine transporter unc-17): (Nematoda Life Stage, in situ reporter) PMID:26705699
- unc-4 (Homeobox protein unc-4): (L4 larva Ce, expression assay) PMID:32814896
- unc-53 (Adapter protein unc-53;Calponin-homology (CH) domain-containing protein): (Nematoda Life Stage, in situ reporter) PMID:12091307
- unc-62 (Homeobox protein unc-62): (L4 larva Ce, in situ reporter) PMID:32814896
- unc-8 (Degenerin unc-8): (Nematoda Life Stage, in situ reporter) PMID:33378642
- zfh-2 (Zinc Finger and Homeobox;Zinc finger homeobox protein 4;Zinc finger protein): (L4 larva Ce, expression assay) PMID:32814896

Identifier: WBbt:0004859
Parent terms: is a DA neuron; is a ventral cord neuron
